GLT8D2 (Homo sapiens): relations recorded in curated interaction databases

GLT8D2 interacts with ATP2A3 (BioGRID) [PMID 33961781]; BNIP1 (BioGRID) [PMID 26186194]; C1orf54 (BioGRID) [PMID 33961781]; CACNA2D1 (BioGRID) [PMID 26186194]; CHRNA3 (IntAct/BioGRID) [PMID 28514442, 33961781]; CHRNA4 (BioGRID) [PMID 33961781]; CHRNB4 (BioGRID) [PMID 33961781]; CHST7 (BioGRID) [PMID 26186194]; EIF2AK3 (IntAct/BioGRID) [PMID 26186194, 28514442, 33961781]; FAM20C (BioGRID) [PMID 32149426]; FUT1 (IntAct/BioGRID) [PMID 28514442, 33961781]; HNRNPCL2 (IntAct/BioGRID) [PMID 30021884]; HPN (BioGRID) [PMID 33961781]; HSPA5 (BioGRID) [PMID 26186194]; LRFN3 (BioGRID) [PMID 26186194]; MGAT4C (IntAct/BioGRID) [PMID 28514442, 33961781]; MME (IntAct/BioGRID) [PMID 28514442, 33961781]; OSBPL8 (IntAct/BioGRID) [PMID 26186194, 28514442, 33961781]; PSCA (BioGRID) [PMID 33961781]; QSOX1 (IntAct/BioGRID) [PMID 26186194, 28514442, 33961781]; RBX1 (BioGRID) [PMID 30349055]; RMND1 (IntAct/BioGRID) [PMID 26186194, 28514442, 33961781]; SCGB2A2 (BioGRID) [PMID 33961781]; ST14 (BioGRID) [PMID 33961781]; TMPRSS13 (BioGRID) [PMID 33961781].